GO term: cellular response to mineralocorticoid stimulus
Species: Macaca mulatta
Database: Gene Ontology annotations
Description: Any process that results in a change in state or activity of a cell (in terms of movement, secretion, enzyme production, gene expression, etc.) as a result of a mineralocorticoid stimulus. Mineralocorticoids are hormonal C21 corticosteroids synthesized from cholesterol and characterized by their similarity to aldosterone. Mineralocorticoids act primarily on water and electrolyte balance.
Identifier: GO:0071389
Parent terms: is a response to mineralocorticoid; is a cellular response to corticosteroid stimulus
Aspect: biological process
Evidence codes: ISS sequence or structural similarity

Genes annotated directly (1):
- GPER1 (G protein-coupled estrogen receptor 1): involved in, ISS
